rno-let-7b-5p
Rattus norvegicus, miRDB v6.0

Method: targets predicted by MirTarget, scored from 50 to 100; a score above 80 is most likely real

Predicted targets, score 80 to 90 (89):
Stk40, Thoc2, Rdx, Rcn1, Amt, Smarcad1, Cbx2, P4ha2, Fras1, Mycn, Kdm3a, Zmat4, Clasp2, Nipal4, Ago3, Hectd2, Slc20a1, Il6, Rasgrp1, Tgfbr1, Saxo2, Ngf, Fnip1, Zfp282, Slc35d2,
Tnfrsf1b, Dcph1, Mapk8, Plpp6, Begain, Ddi2, B3galt4, Olr1, Ammecr1l, Med8, Kif2b, Dcaf15, Ppargc1b, Slc12a9, Snx16, Cercam, Ints2, Apbb3, Ndst2, Wnt9b, Aen, Dtx2, Kctd17, Cldn12, Irs2,
Virma, Cnot6l, Abcb9, Grid2ip, Fam135a, C15h8orf58, Prmt2ip, Ercc6, Smim3, B3gnt7, B3galt1, Liph, Hip1, Prtg, Taf9b, Plekha8, Prl3b1, Plekho1, Elp1, Rfx6, Lipt2, Pbx2, Map4k3, Nphp3, Mdfi,
Sec16b, Limd2, Scyl3, Efhd2, Slc6a1, Brd3, Tbkbp1, Mier1, Fzd4, Itgal, Gpr132, Mycbp, Soat2, Drc5

Predicted targets, score 90 to 100 (56):
- Prpf38b (pre-mRNA processing factor 38B)
- Hic2 (HIC ZBTB transcriptional repressor 2)
- Coil (coilin)
- Zfp275 (zinc finger protein 275)
- Has2 (hyaluronan synthase 2)
- Ehhadh (enoyl-CoA hydratase and 3-hydroxyacyl CoA dehydrogenase)
- Fign (fidgetin, microtubule severing factor)
- Pla2g3 (phospholipase A2, group III)
- Igf2bp2 (insulin-like growth factor 2 mRNA binding protein 2)
- Adamts12 (ADAM metallopeptidase with thrombospondin type 1 motif, 12)
- Msantd5 (Myb/SANT DNA binding domain containing 5)
- Snn (stannin)
- Pxdn (peroxidasin)
- Ccdc134 (coiled-coil domain containing 134)
- Ahctf1 (AT hook containing transcription factor 1)
- Col4a1 (collagen type IV alpha 1 chain)
- Cdc34 (cell division cycle 34, ubiquitin conjugating enzyme)
- Fbxl12 (F-box and leucine-rich repeat protein 12)
- Tmprss2 (transmembrane serine protease 2)
- Edn1 (endothelin 1)
- Tyk2 (tyrosine kinase 2)
- Tspan5 (tetraspanin 5)
- Gatm (glycine amidinotransferase)
- Lrig2 (leucine-rich repeats and immunoglobulin-like domains 2)
- Ddx19a (DEAD-box helicase 19A)
- Arhgap12 (Rho GTPase activating protein 12)
- Ddx19b (DEAD-box helicase 19B)
- Zfp512b (zinc finger protein 512B)
- Pgrmc1 (progesterone receptor membrane component 1)
- Lin28a (lin-28 RNA binding posttranscriptional regulator A)
- Ptafr (platelet-activating factor receptor)
- Adamts15 (ADAM metallopeptidase with thrombospondin type 1 motif, 15)
- Gng5 (G protein subunit gamma 5)
- Acer1 (alkaline ceramidase 1)
- Vstm5 (V-set and transmembrane domain containing 5)
- Rpusd3 (RNA pseudouridine synthase D3)
- Kiaa0930 (KIAA0930 homolog)
- Xkr8 (XK related 8)
- Gxylt1 (glucoside xylosyltransferase 1)
- Adrb3 (adrenoceptor beta 3)
- Slc2a12 (solute carrier family 2 member 12)
- Zfyve26 (zinc finger FYVE-type containing 26)
- Wnt9a (Wnt family member 9A)
- Pbx1 (PBX homeobox 1)
- Tmem65 (transmembrane protein 65)
- Nme4 (NME/NM23 nucleoside diphosphate kinase 4)
- Zfp583 (zinc finger protein 583)
- Mapk6 (mitogen-activated protein kinase 6)
- Nme6 (NME/NM23 nucleoside diphosphate kinase 6)
- Pbx3 (PBX homeobox 3)
- Rab11fip4 (RAB11 family interacting protein 4)
- Adrb2 (adrenoceptor beta 2)
- Acvr1c (activin A receptor type 1C)
- Faslg (Fas ligand)
- Pald1 (phosphatase domain containing, paladin 1)
- Masp1 (MBL associated serine protease 1)

Transcript models since retired from RefSeq, score 80 or more (1):
- NM_053484
